Cell type: Tox tcf-1 cells, Blood
Species: Homo sapiens
Database: singleCellBase
Papers: TOX is expressed by exhausted and polyfunctional Human effector memory CD8 + T cells
Tissue: Blood

Markers, PMID 32620560 (12):
CD28 Lag-3 Perforin TIGIT GZMB ENTPD1 CD45RA HAVCR2 CD38 PD-1 CCR7 CD244
